Organism: Homo sapiens
Source: miEAA, GO Annotations indirect mature

microRNAs (32):
- hsa-miR-106b-5p
- hsa-miR-1285-3p
- hsa-miR-16-5p
- hsa-miR-186-5p
- hsa-miR-18a-5p
- hsa-miR-196a-3p
- hsa-miR-3187-5p
- hsa-miR-335-5p
- hsa-miR-340-3p
- hsa-miR-4684-5p
- hsa-miR-4793-3p
- hsa-miR-4797-5p
- hsa-miR-508-5p
- hsa-miR-5186
- hsa-miR-5189-5p
- hsa-miR-548c-3p
- hsa-miR-5586-3p
- hsa-miR-612
- hsa-miR-616-3p
- hsa-miR-6512-3p
- hsa-miR-661
- hsa-miR-6720-5p
- hsa-miR-6771-3p
- hsa-miR-6827-3p
- hsa-miR-6849-3p
- hsa-miR-6860
- hsa-miR-759
- hsa-miR-766-3p
- hsa-miR-7703
- hsa-miR-92a-3p
- hsa-miR-939-3p
- hsa-miR-96-5p

microRNA set: aromatic compound catabolic process (GO:0019439)
